Organism: Homo sapiens
Source: Enrichr library Virus-Host PPI P-HIPSTer 2020
Set type: human proteins that interact, or are predicted to interact, with a virus or viral protein
Resource: http://phipster.org/

Genes (105):
ATM, SRC, DIAPH1, APP, PLEKHH3, LARP7, PDE4D, EZR, CTNNB1, ITGA4, DAB2, NPM1, ARHGEF4, SHC1, LRRK2, HSP90AA1, CDK2, GRK2, BOLL, ARAP1, TARS1, RBM8A, RANBP2, YWHAZ, B2M,
EIF3G, IRS1, DOK1, FXR2, VCP, PTPN4, FARP2, LILRB1, TRIB3, SQSTM1, GAB3, CSNK2A1, BRDT, GRB2, BAG3, ARHGEF5, PLEKHH1, FRMD3, U2AF2, TRIM28, HNRNPA3, SRSF1, VCAM1, SRSF10, SOS1,
TEC, GRK3, PFAS, SART3, DOT1L, YWHAQ, FRMD4B, HNRNPA0, BRD4, RBM38, PLEKHH2, UBD, YWHAB, FASLG, SYVN1, PABPC1, EP300, HNRNPR, PTK2, IRS4, LILRB2, NUCLEOLIN, VARS1, ELAVL1, SYNCRIP,
STAT3, GSK3B, YWHAH, ENAH, PGR, STAT1, EVL, ASAP1, ARHGEF11, SRPK2, DIDO1, VAV1, FRMD7, FN1, RBM39, YWHAE, FBXO11, SBDS, YWHAG, MSN, SUPT5H, FRS2, ARRB2, SREK1, SNX17,
EGFR, SFN, SRSF5, CD8A, PTBP2

Gene list: Human papillomavirus 94 E2 protein (gene: E2)
